Organism: Rattus norvegicus
Source: Rat Genome Database disease ontology annotations
Evidence codes: ISO sequence orthology

Genes annotated directly (1):
- Pigc (phosphatidylinositol glycan anchor biosynthesis, class C): ISO from OMIM

Disease: glycosylphosphatidylinositol biosynthesis defect 16
An autosomal recessive intellectual developmental disorder that has material basis in homozygous or compound heterozygous mutation in the PIGC gene on chromosome 1q23.
Identifier: DOID:0081223
Synonyms: intellectual developmental disorder, autosomal recessive 62; mental retardation, autosomal recessive 62; MRT62
Parent terms: is a autosomal recessive intellectual developmental disorder; is a Glycosylphosphatidylinositol Deficiency
